# PMC5692555-pnas.1708341114.sd04.xlsx-3TFs No TFAP2A-gene TFAP2A

Organism: Homo sapiens
Source: Enrichr library Rummagene transcription factors
Set type: gene sets mined from supplementary tables of open-access papers
Resource: https://rummagene.com/

Genes (34):
CDH1 DLC1 NIPSNAP1 LMO4 BRD4 GATA2 STARD8 ARL4A NAGLU GNAI1 DUSP2 GALNT7 FEM1B ITSN2 PRKRIP1 SELENOT MEIS1 ASAP1 LIFR FAM110A NR3C1 CPEB4 NEMF SNX24 ACAD9
BNC2 MED12L LAMC1 ETV3L GATA6 KMT2E C1GALT1 MRPS23 DLX1

Study: PMC5692555
